Organism: Mus musculus
Source: MSigDB 2026.2.Mm, Mammalian Phenotype Ontology

Members (12):
- Fgfr3 (fibroblast growth factor receptor 3)
- Ccn2 (cellular communication network factor 2)
- Ripply2 (ripply transcriptional repressor 2)
- Itpk1 (inositol 1,3,4-triphosphate 5/6 kinase)
- Fgf18 (fibroblast growth factor 18)
- Cisd2 (CDGSH iron sulfur domain 2)
- Pthlh (parathyroid hormone-like peptide)
- Acan (aggrecan)
- Atr (ataxia telangiectasia and Rad3 related)
- Uncx (UNC homeobox)
- Fgfrl1 (fibroblast growth factor receptor-like 1)
- Ccp110 (centriolar coiled coil protein 110)

Set: MP_SMALL_THORACIC_CAVITY
reduced size of the cavity in the vertebrate body enclosed by the ribcage between the diaphragm and the neck, and contains the lungs, heart, thoracic aorta, pulmonary artery and its branches, thymus gland, and the respiratory airway
Exact source: MP:0004734
